GO term: embryonic placenta morphogenesis
Species: Sus scrofa
Database: Gene Ontology annotations
Description: The process in which the embryonic placenta is generated and organized.
Identifier: GO:0060669
Parent terms: is a embryonic morphogenesis; part of embryonic placenta development
Child terms with annotated genes: labyrinthine layer morphogenesis (1)
Aspect: biological process
Evidence codes: ISS sequence or structural similarity

Genes annotated directly (1):
- IGF2 (insulin like growth factor 2): involved in, ISS

Further genes annotated to more specific terms (1):
BMP7
